Organism: Homo sapiens
Source: Gene Ontology annotations
Aspect: biological process
Evidence codes: IDA direct assay; IEA electronic annotation; NAS non-traceable author statement

Genes annotated directly (4):
- ATP5F1D (ATP synthase F1 subunit delta): involved in, NAS PMID:12539966
- ATP7B: involved in, IDA PMID:15269005; IDA PMID:16472602; IDA PMID:16939419; IEA
- IL1A (interleukin 1 alpha): involved in, IDA PMID:12746488
- LOXL2 (lysyl oxidase like 2): involved in, IDA PMID:23319596

Genes annotated directly: involved in, IEA (7):
- TFRC (transferrin receptor)
- PRNP (prion protein (Kanno blood group))
- CDK1 (cyclin dependent kinase 1)
- AANAT (aralkylamine N-acetyltransferase)
- LCAT (lecithin-cholesterol acyltransferase)
- MT-CO1 (mitochondrially encoded cytochrome c oxidase I)
- SOD1 (superoxide dismutase 1)

Further genes annotated to more specific terms (28):
- APP (amyloid beta precursor protein)
- AQP1 (aquaporin 1 (Colton blood group))
- AQP2 (aquaporin 2)
- ATP7A
- BACE1 (beta-secretase 1)
- BECN1 (beclin 1)
- CYP1A1 (cytochrome P450 family 1 subfamily A member 1)
- DAXX (death domain associated protein)
- HSF1 (heat shock transcription factor 1)
- MAP1LC3A (microtubule associated protein 1 light chain 3 alpha)
- MT1A (metallothionein 1A)
- MT1B (metallothionein 1B)
- MT1DP (metallothionein 1D, pseudogene)
- MT1E (metallothionein 1E)
- MT1F (metallothionein 1F)
- MT1G (metallothionein 1G)
- MT1H (metallothionein 1H)
- MT1HL1 (metallothionein 1H like 1)
- MT1L (metallothionein 1L (pseudogene))
- MT1M (metallothionein 1M)
- MT1X (metallothionein 1X)
- MT2A (metallothionein 2A)
- MT3 (metallothionein 3)
- MT4 (metallothionein 4)
- MUC2 (mucin 2, oligomeric mucus/gel-forming)
- PARK7 (Parkinsonism associated deglycase)
- PRND (prion like protein doppel)
- SNCA (synuclein alpha)

GO term: response to copper ion
Any process that results in a change in state or activity of a cell or an organism (in terms of movement, secretion, enzyme production, gene expression, etc.) as a result of a copper ion stimulus.
Identifier: GO:0046688
Synonyms: response to copper
Parent terms: is a response to metal ion
Child terms with annotated genes: cellular response to copper ion (27); stress response to copper ion (18)
